GO term: phosphoribosylformylglycinamidine synthase activity
Species: Homo sapiens
Database: Gene Ontology annotations
Description: Catalysis of the reaction: N(2)-formyl-N(1)-(5-phospho-D-ribosyl)glycinamide + L-glutamine + ATP + H2O = 2-(formamido)-N(1)-(5-phospho-D-ribosyl)acetamidine + L-glutamate + ADP + 2 H+ + phosphate.
Identifier: GO:0004642
Parent terms: is a carbon-nitrogen ligase activity, with glutamine as amido-N-donor
Aspect: molecular function
Evidence codes: IBA biological aspect of ancestor; IDA direct assay; IEA electronic annotation; IMP mutant phenotype; TAS traceable author statement

Genes annotated directly (1):
- PFAS (phosphoribosylformylglycinamidine synthase): enables, IDA PMID:10548741; IDA PMID:27590927; IMP PMID:27590927; TAS; 2 more
